Organism: Gallus gallus
Source: Gene Ontology annotations
Aspect: biological process
Evidence codes: ISS sequence or structural similarity

Genes annotated directly (1):
- TAPT1 (transmembrane anterior posterior transformation 1): involved in, ISS

GO term: positive regulation of bone development
Any process that activates or increases the frequency, rate or extent of bone development.
Identifier: GO:1903012
Synonyms: up regulation of bone development; up-regulation of bone development; upregulation of bone development
Parent terms: is a positive regulation of developmental process; is a positive regulation of multicellular organismal process; is a regulation of bone development
Regulates: positively regulates bone development
